Assembly of the ORC complex at the origin of replication
Homo sapiens, miEAA, miRPathDB Reactome mature

microRNAs (6):
hsa-miR-6729-5p hsa-miR-3652 hsa-miR-4430 hsa-miR-100-5p hsa-miR-6829-5p hsa-miR-4649-5p
